Organism: Homo sapiens
Source: Orphanet rare diseases and associated genes

Associated genes (6):
- COL25A1 (collagen type XXV alpha 1 chain): disease-causing germline mutation(s), PMID:25500261
- KIF21A (kinesin family member 21A): disease-causing germline mutation(s), PMID:20301522
- PHOX2A (paired like homeobox 2A): disease-causing germline mutation(s), PMID:20301522
- TUBA1A (tubulin alpha 1a): disease-causing germline mutation(s), PMID:33649541
- TUBB2B (tubulin beta 2B class IIb): disease-causing germline mutation(s), PMID:23001566
- TUBB3 (tubulin beta 3 class III): disease-causing germline mutation(s), PMID:20301522

Disease: Congenital fibrosis of extraocular muscles
A rare syndromic disorder with strabismus characterized by congenital non-progressive ophthalmoplegia affecting the oculomotor and/or trochlear nucleus/nerve and their innervated muscles. Patients present with abnormal resting position of the eyes (in most cases infraducted and exotropic), limitation of vertical and horizontal gaze, impaired binocular vision, amblyopia, unilateral or bilateral blepharoptosis, and compensatory abnormal head posture. Extraocular manifestations include intellectual disability, peripheral neuropathy, and skeletal abnormalities, among others.
Identifier: ORPHA:45358
Parent terms: is a Congenital cranial dysinnervation disorder; is a Rare disorder with ptosis; is a Progressive muscular dystrophy; is a Syndromic genetic disorder with strabismus; is a Syndromic disorder with strabismus
